Organism: Homo sapiens
Source: Harmonizome dataset Pathway Commons Protein-Protein Interactions
Set type: interacting protein
Association: protein-protein associations from low-throughput or high-throughput protein-protein interaction data
Measurement: association by data aggregation

Genes (30):
- UBC (ubiquitin C)
- DPYSL5 (dihydropyrimidinase like 5)
- SEMA3A (semaphorin 3A)
- PLXNA2 (plexin A2)
- XRCC6 (X-ray repair cross complementing 6)
- GSK3B (glycogen synthase kinase 3 beta)
- FES (FES proto-oncogene, tyrosine kinase)
- CDK2 (cyclin dependent kinase 2)
- PLXNA1 (plexin A1)
- NRP1 (neuropilin 1)
- DISC1 (DISC1 scaffold protein)
- MAX (MYC associated transcriptional regulator X)
- SEC23A (SEC23 homolog A, COPII component)
- TNIK (TRAF2 and NCK interacting kinase)
- LRRK2 (leucine rich repeat kinase 2)
- MSH2 (mutS homolog 2)
- JUP (junction plakoglobin)
- CDK5R1 (cyclin dependent kinase 5 regulatory subunit 1)
- DYRK2 (dual specificity tyrosine phosphorylation regulated kinase 2)
- TERF1 (telomeric repeat binding factor 1)
- PLXNA3 (plexin A3)
- POT1 (protection of telomeres 1)
- PLXNA4 (plexin A4)
- ST13 (ST13 Hsp70 interacting protein)
- FYN (FYN proto-oncogene, Src family tyrosine kinase)
- ACD (ACD shelterin complex subunit and telomerase recruitment factor)
- CUL2 (cullin 2)
- CDK5 (cyclin dependent kinase 5)
- SUMO2 (small ubiquitin like modifier 2)
- MYC (MYC proto-oncogene, bHLH transcription factor)

Gene set: DPYSL3
dihydropyrimidinase-like 3.  (NCBI Entrez Gene Database, 1809)
Link: http://www.ncbi.nlm.nih.gov/gene/1809
